RNA polymerase II transcription initiation surveillance
Sus scrofa, Gene Ontology annotations

A process that promotes premature RNA polymerase II transcription termination of transcripts that are unfavorably configured for transcriptional elongation by releasing RNA polymerase II from bound DNA or promoting RNA polymerase II degradation.

Identifier: GO:0160240
Parent terms: is a nuclear RNA surveillance; part of transcription initiation at RNA polymerase II promoter
Aspect: biological process
Evidence codes: IBA biological aspect of ancestor; IEA electronic annotation; ISS sequence or structural similarity

Genes annotated directly (5):
- INTS4 (integrator complex subunit 4): involved in, IBA
- PPP2CA (protein phosphatase 2 catalytic subunit alpha): involved in, ISS; IEA
- INTS2 (integrator complex subunit 2): involved in, IBA
- INTS1 (integrator complex subunit 1): involved in, IBA; IEA
- INTS7 (integrator complex subunit 7): involved in, IBA; IEA

Genes annotated directly: involved in, IEA (14):
ARMC5, INTS10, INTS11, INTS12, INTS13, INTS14, INTS15, INTS3, INTS5, INTS6, INTS8, INTS9, PPP2R1A, RBX1
